# SEMG2

Organism: Homo sapiens
Source: Enrichr library BioPlex 2017
Set type: proteins that physically interact with the named protein or belong to its complex
Resource: http://bioplex.hms.harvard.edu/

Genes (20):
BSPRY, CALHM4, CALML3, CD27, CNGA3, FTH1, HACD1, HBB, HEPHL1, LINC02908, LSM14B, LYG2, MSS51, NUPR1, POLL, S100A3, SLC22A13, SMURF2, SYT16, VSIG8
